# mammillary body, right

Organism: Homo sapiens
Source: Harmonizome dataset Allen Brain Atlas Adult Human Brain Tissue Gene Expression Profiles
Set type: tissue
Association: gene-tissue associations by differential expression of gene across tissues
Measurement: gene expression by microarray

High expression (1636):
CDIPTOSP, GALK1, GMDS, ACKR2, ACTRT1, THAP4, ISCA2, WDR12, MRPL23, CCNB1IP1, SLC25A24, LRRC24, SASH3, MRPL54, MRPS11, COPS5, NDUFA13, RPA3, C1D, IGFBP6, ZBTB8OSP1, ALG1L1P, UBE2T, NFS1, COX7A2,
GDI2, FIBP, ADRB3, NDUFA11, CISD1, GSTO1, LINC00339, KRTAP10-2, OTOS, SNRPD2, ZNF622, NDUFS3, PGK1, NUDT22, OR4K2, PAM16, GPX4, SLC25A11, RABGGTA, DUSP28, TMEM223, PTGER4P2-CDK2AP2P2, TM4SF18, LAMTOR5, OR6N1,
RCBTB1, LIN7B, TMEM101, RILP, SRPRB, MRPL15, UQCRHL, CCDC87, UQCRFS1, SLC67A1, COX6A1, NTHL1, AIMP2, NME1, MPPE1, CMPK2, TEDC2, DDT, SYCE3, COX7C, RENBP, NDUFS8, UQCRC1, RAB14, TRAPPC13,
CIAPIN1, ZFYVE1, RWDD2B, TIMM17A, MRGPRE, TRAPPC2L, CCNDBP1, ALG12, SAMM50, COX8A, NDUFB2, NUDT14, SLC25A5P1, ITPA, COX5B, PCDH19, P2RX6P, PPP2R3C, MRPS21, MYO5BP2, MRPL2, MYG1, DCTPP1, PSMB10, LOC401176,
ZSCAN2, RNF175, MRPS24, SLIRP, ATP5MF, GSTT1, ADSS1, NDUFA9, NAP1L4, ATP5F1B, NDUFAB1, GPR108, ZC3HC1, TEX264, AIP, TXNDC17, NEURL2, NPY6RP, NTMT1, SERF1A, TIMM23, FAM234B, AP1S2, ATP5IF1, CDT1,
PSMB5, MRPL36, ANGPTL6, FMC1, PFKM, MRPS15, ARV1, COMMD6, TMEM126A, GIMAP6, LINC01260, NDUFA8, C6orf136, PIP4P2, UNC5B-AS1, PSEN2, LOC124685, DEFA5, ETHE1, UQCRQ, GIMAP5, MDP1, PTP4A3, ALDH1B1, UQCRHP2,
NDUFS5P2, DRD4, COPE, TPGS1, HOXC5, SHD, UQCR10, RNASEL, COMMD8, DNAJC4, CGB2, UQCRC2, DPCD, ATP5MK, NME2P1, NME2, TSPO, COPS4, NOP16, COX6C, FKBPL, NDUFA12, SLC6A18, PROX2, MAD2L1BP,
ZNF793, ZMYND15, TTC9C, NDUFV1, EIF3K, GATD3, CHCHD10, KLHL42, IL18BP, HINT1, SMCR8, MAL2, SLC25A45, MAP1LC3A, SFXN4, PHF1, LYPLA1, GABRA1, MKKS, PGAM1, ATP5MC1, NDUFA7, STK16, GALNTL6, FCHSD1,
HNF1B, BLVRB, GRPR, TRAPPC1, COX5A, FABP6, HTR7P1, PSMB8, DIPK1B, NDUFAF1, ATXN3, LOC100294391, RAB27A, C1DP3, RHBDL1, CUTA, MICOS13, SKIC8, OCIAD2, ENDOG, PSMC1, CDADC1, MRPS22, LAMTOR2, ARHGEF15,
LOC100131482, MARCHF11, FOXE3, HMBS, SHC2, KRTAP20-3, PGLYRP2, NSG1, C14orf119, CCL3, PPA1, PARVG, FIG4, MRPL48, LOC344967, NDUFA6, TMEM80, ATP5MC3, ASL, BIRC5, PEMT, AMBN, VKORC1, INSM2, ZNHIT3,
TOX, HACL2, ANKRD34C, CLDN7, RPRM, SHKBP1, EPHA8, PLBD2, NDUFS5, CYB561D2, RP9P, ADAMTSL2, HLA-L, TMEM171, PPP3CC, NDUFA2, PRKAG1, RANGRF, VPS28, NDUFS4, SIK2, POLR2F, UTRN, ARL6IP5, IPO4,
TLR5, PRDX2, PPIAL4G, KTI12, HSPA6, PRPSAP1, VLDLR-AS1, FDX1, DTNBP1, NQO2, CD6, POLE2, XBP1, PRR22, IMP3, DCUN1D4, PHPT1, NCBP2AS2, MRPS12, HLA-DRB5, CTU1, NR1H2, CHCHD2P6, EXOSC4, MRPL46,
HTR7, KLLN, COX7B, DISP1, COQ4, ARL2, EXOC8, MRPL51, ATP6V0D1, ZDHHC1, KGD4, HERC6, ACOT7, CMTM1, ALG1, TMEM147, BACC1, GDPGP1, PARVA, TMCO4, CYP4F2, TSGA10IP, MYL2, TCEAL6, HLA-DQB2,
IL12RB1, MBD3L3, DDX1, GMFG, HINT2, REEP4, TCHH, MYOZ2, HAX1, USP27X-DT, COX4I1, MRPL40, ZFR2, AATF, MTRF1L, MTX1, GPR32, ZFAND2A, LOC402644, MRPL22, KCNK15, FAM86B3P, MRM1, C1QTNF1, OGDHL,
NTPCR, C12orf57, PSMB3, FAM89A, TAF6L, MORF4L1, UBE2Q1, RAD1, SERINC4, S1PR2, NOP10, PIGX, LOC727916, CLTC, SNAI3, HIGD2A, CEP15, PITX3, ENOX1, ANXA3, LOC728743, MARCHF2, CCL3L1, HTRA2, EMC6,
EIF3IP1, LALBA, ALDOA, SLC4A2, GPRASP1, MRPS9, PPARGC1A, HAGHL, UBE2MP1, GPR142, SNF8, PEX7, ATAT1, NUDT16, SLC16A14, SYNGR3, ATP5PD, MGST3, DEPTOR, LOC286359, PITX2, BAG1, SUPT4H1, PDCL, ATP5PO,
STARD10, LCK, SFT2D3, UFSP2, MALSU1, TKTL1, TIMM22, PCSK5, KCNE1, ANKRD65, GEMIN7, CAPNS2, FECH, CMC1, STING1, NANS, AKR1A1, TMEM40, RTL8A, MRPS18A, OAZ2, C17orf75, CHMP1B, ALKBH3, PCNX3,
FAR2, YBEY, P2RX6, HCFC1R1, ATP5F1A, EMC4, CTH, PTCD3, SELENOM, SNHG15, HMGB4, SLC4A3, MORF4, PDSS2, SLX1A, SLX9, PRSS42P, REPS2, GJA10, PRDX5, ZNF787, LOC440570, PNKD, OR5C1, OCEL1,
EIF3H, OTUB1, GET3, SLC61A1, MDH2, AQP10, DCTN6, SLC25A3, USP53, KIR2DL4, UQCRBP1, MRPS31, SLC25A14, BSCL2, IMP4, GSTZ1, SHH, MRPS14, AVPI1, GMPS, RPL3L, TCTN3, OR7C2, DALRD3, BARX2,
CDC45, FBXO43, FBXO28, ZNF771, PEX16, SDSL, PLAAT1, DOK3, LOC729164, PRICKLE4, MYO15B, BUD23, NMBR, POLR1H, HCCS, TRPT1, MDH1, SUCLG1, ECSCR, TMX2, RAI2, OR2AG2, PGD, MRPL10, FATE1,
LOC441052, LOC729317, MAGEB16, ATP6V0E2, LCE6A, HAPLN1, GORASP1, BAAT, RABGEF1, PIK3R5, LAMTOR4, C14orf93, GIPC1, NR6A1, LCE4A, LINC00515, SLC36A4, EEIG2, ALKBH7, SLC25A39, TBCC, LYPLA2P1, SLC7A7, CNFN, ABCG5,
ZDHHC8BP, CXCL17, FCHO1, CHCHD1, KRT222, AGBL5, ADAM6, MYO1H, CT55, LOC100289143, FBXO16, HLA-DRB4, PLA2G4F, TRAPPC12, SPACA1, OXGR1, TMEM182, NDUFC1, RNASEK, TDRD7, SPIN2B, COPG2, RNF44, OR51S1, DENND1C,
CCDC106, CSPG4, RIT2, UBE2D2, COPZ1, IMPG2, IL10RB, COMMD4, POP5, GFI1B, NSUN4, NUP50, MSLNL, CDK5RAP1, LOC341378, MAEA, GRHPR, YPEL5, NDUFB8, IFTAP, SF3B5, BPIFB2, PPA2, TANC1, PMVK,
KRT10-AS1, ASMTL, MKRN1, CHCHD5, PRKCQ, UQCR11, COA1, MRPS16, USH1G, FLJ45248, ISM1, PGAM1P5, PSMB6, TMEM208, NDUFV2, CALHM3, LOC644794, CDC123, GSDMD, MTX2, PRMT1, MAP4K2, SULT2B1, NDUFB7, CISD3,
KLHL7, KISS1R, ZNF517, NETO2, GLA, KNCN, TTC23, IRAG1-AS1, RELL2, GIMAP7, COX6B1, CD1B, NANOS3, DHRS7B, HCAR3, SUCLA2, FGFBP1, MYO5B, CHCHD2, LOC401480, TSLIG1, TMEM252, PMAIP1, HSBP1, CISH,
GHRHR, MIF, MRPL57, PHYHIPL, C19orf73, SLC14A2, ALG3, ZNF584, TAS2R1, LAMTOR3, MYCN, MAPKAPK5-AS1, DENND4B, WDR73, UGT2B28, SMUG1, G6PC1, CFAP68, GPR143, PRR34, IPPK, HIGD1A, LOC554207, LOC284912, SLC25A10,
MTREX, MS4A4A, CYC1, MCRIP2, AZIN2, ABCC6, ARRDC1-AS1, SLC25A5, CCT6A, NKX2-5, C1orf210, STIP1, CSTPP1, RSPH6A, SLC25A6, SNU13, OR8B8, RRP9, NDUFB6, ANXA7, OLFML1, POT1, LARGE2, REX1BD, DNAJB14,
FAM209B, MRPL52, RBKS, OR2M2, CCDC146, STT3B, DUSP23, PSMA7, PHKG2, GALT, IGSF10, RAC2, CD320, NDUFAF5, SLC36A3, NEU3, ARIH2OS, RRP15, SLC6A8, NDUFB1, DCTN2, CIAO2A, C1QB, UQCRB, ZFYVE19,
MAP2K2, ANKRD2, CYP4A11, JKAMP, WDR45, LHFPL4, APRT, DHRS11, ABCF3, NOS3, SLC10A1, ATG9B, FCRL5, PMM1, KCTD8, SCT, NAPSB, RPS2P32, BOLA3, DUOXA1, LIPT2, C15orf40, FGD2, GRM2, NDUFS5P7,
TAPBPL, GGT3P, DYNLT3, TMUB1, TNFRSF11B, RAB32, POR, LINC00205, GABRR1, CPA4, SNHG11, ATP5MC1P5, YIPF1, WDR7, SCFD1, ONECUT2, KANK3, APOA4, SCFD2, NARS1, NATD1, BTN3A3, SNX17, GAS6, ZBTB17,
MRPS26, TBX10, MUSK, TIMM17B, SIGIRR, NIT1, CRHBP, ISOC2, CLEC2L, PCED1A, SERPINA1, MAMDC2, ARSD, YIPF3, MGST2, TM4SF1, CCT6A2P, PPM1A, VPS52, CLEC11A, CHRNA7, PLLP, ITGB1BP1, DEFB115, LBX2-AS1,
CEACAM20, TMEM184C, CABP5, DHODH, PMPCB, C1QTNF6, HSPA8, NEU4, MPI, MPIG6B, DLEU7, RUSC1, LOC100131785, SCP2D1-AS1, BOLA2, RBM3, CLDND2, UQCRH, PCNP, ARVP6125, IL1RAPL1, CNIH3, SOWAHD, CCDC68, CD27-AS1,
WHR1, FCER1G, C19orf38, ATP5PDP3, UFSP1, SPCS1, GTF3C3, FAM3B, HCP5, MVB12A, OR5F1, TREM2, FGF12, ACTN3, SLCO6A1, TACO1, SERHL, ATP5PB, SHARPIN, CCNQ, DHRS4L2, ECHDC1, NUSAP1, BAG2, CKM,
PCGF5, OLFML3, CYP7A1, OR10A2, LGALS13, RPS23, B9D2, FOXC2, LPO, GCLM, GDAP1L1, MX2, MGC34800, DRD3, LCE3B, SWI5, CCT8L2, TXN2, GOLGA5, PSG7, DKKL1, SLC25A32, SLC35B1, LRRC23, PLXDC2,
RPA4, HMOX2, LYRM1, RPP25L, TIFA, WFDC2, RPS10P7, NDUFB11, FCHSD2, ARMCX6, HLA-DRA, NABP1, OR1J4, CPNE9, SLC27A4, SNAPIN, SLC10A3, CASP2, THTPA, FAM216A, NLRC5, HMGCLL1, NPRL2, CXCR1, MTFR1L,
PIGO, TAS2R9, NAXE, RNLS, MAP9, DGUOK, OR7A10, BTNL10P, CD300LB, CACNA1H, GGACT, ICOSLG, RAB11A, SCAMP3, CDCA8, VLDLR, PPP1R14B, FAHD2A, TASL, PIGK, LOC644662, LILRA6, ADISSP, FSTL3, LRATD2,
DNAJC25, TOMM22, RHBDF1, SYTL3, RTL8C, PSMC1P4, ERCC1, LMF1, LNPK, MTFP1, POU2AF3, SIGLEC6, TDP1, CRADD, MESP2, TMEM89, TNP2, LSM4, FRAT2, TMEM14C, CUEDC2, GPC6, SPIN2A, SYK, ATP5F1D,
ANKRD7, PARP12, ZNHIT2, KLRC2, OR6X1, PNPLA2, GFER, ITM2A, LRRC10, PRELID1P1, ERCC2, INPP5J, TRMT10C, BLOC1S3, GGT2P, MFF, ZDHHC4, PDE4C, ONECUT3, ATP4B, PAAF1, IFNL2, DAPL1, ARMCX3, HRCT1,
FOXB1, OPN1SW, DHRS9, MRPS28, KCNK13, PFN1P2, UFD1, TMEM38A, RNMT, GHDC, MIA3, CD27, DOK7, CIMAP3, PATE3, GABARAPL3, APH1A, ZNF593, ATP6V0B, INTS14, CFC1, LINC02076, ODAD1, CFAP410, PLPP7,
ZFPL1, LTC4S, ADGRG2, ACBD4, ADGRF2P, CACFD1, CLDN14, ASB4, DYNLT2B, LOC284009, TRAPPC6A, TXNL4A, ACP4, RAB5IF, KRTAP12-1, TNFAIP8, RPL13AP17, NDUFB4, MYL7, XCR1, ACTBL2, FLJ37035, OSCP1, EVPLL, LUZP1,
REEP6, EIF6, OMP, SMTNL2, EXTL2, OR2W3, C1orf174, LOC100268168, ARMC6, LINC00852, DNAJC27, KCNA4, CLTA, FGF8, NUBP1, RP9, OR4X2, HAPLN4, CEND1, COPG1, SHANK2-AS3, WFDC3, RABEPK, GOLGB1, NR0B2,
CDH24, PDLIM7, CREB3L1, RPS19BP1, SMIM29, GAB4, OR2A2, CD300C, NUDT2, TRH, RBMS3, OR10G2, TPPP2, FAM47E, PIGB, TMPRSS15, AGGF1, ARHGEF11, CPA5, NFU1, PGF, TMEM11, FLJ30901, ADAM21, TMEM79,
CIMAP2, MLPH, NEUROG1, UQCC1, NDUFS2, SMAGP, WDR41, CHCHD4, LIMS3, HSF1, TTC24, TTLL8, MANBAL, ZNF414, WDR83OS, PLEKHJ1, KIF11, TNK2, SNHG20, OR4D10, CNTROB, BDH2, MOGAT3, ADSL, PHLDA3,
PEAR1, NDUFS7, FAAP20, OR1D2, GPR15, AKR1B10P1, ATR, GP1BA, TFAP2C, DOLK, COLCA1, HSPE1, PRR21, LOC728327, DPM2, PPIAP26, FAM167A-AS1, CYCS, KRTAP5-10, EXOSC1, SPMIP6, RORC, ATAD3C, CR2, SOBP,
GANAB, GNG4, FCGR3B, DNAJC19, PRKCD, PGAP4, ANKRD54, LRRC30, RBM18, OR52R1, DHX36, SBDSP1, ANKRD29, LINC00654, F8A1, KLHL41, FLAD1, TBCB, EMC7, MRPS18C, NEUROG3, TOMM7, LINC02694, OR1D5, B3GNT7,
PF4V1, PIF1, TMEM203, ASTN2, ATP5F1E, TTC4, CMPK1, PRSS53, LINC00626, NPAP1, TRIM35, OR1S1, PLA2G1B, ASGR1, COA3, SERHL2, CSNK2B, OR10H5, FAM167B, TRPV6, AOC1, DOK4, TMEM198B, RIIAD1, PRR29,
TNFSF14, LCE1D, METTL15, LAMTOR1, OR5B21, PI15, MRPL18, TTC32, TGIF2LY, MIB2, ENDOV, TBC1D2, CITED1, DYNC1I1, FIS1, OR2T33, PTH1R, MXD3, SLIT2, KRTAP10-11, HLA-K, SLC25A4, NRP2, OR4D6, LEPROTL1,
ARHGEF16, LGALS3BP, CORO7, HTR1E, ETFDH, MRPL34, YWHAQ, AP1AR, UBXN8, RANBP3, HBBP1, ENOPH1, ICAM1, MIR205HG, APOL1, MSH5, CHPF, PRDM11, MOB4, SETD9, TBKBP1, DPY19L4, CALML5, AEN, CNIH4,
NDUFB9, FRZB, TBC1D10B, CTSD, SDHAF3, LOC643997, BCORL1, TEX44, TPI1P2, LOC100130746, USO1, KLK9, CCDC158, MITF, ST3GAL3, SCN11A, GDPD1, LOC400553, TRPM4, GOT1, PRMT2IP, GGA3, LOC100130938, PROM2, AP1S3,
AURKB, APOL6, ACER1, BEST4, LCE3A, IRF5, ALCAM, ADPRM, GSX1, MED31, NPM3, SLC12A7, CYB5D2, RBX1, TBPL1, LOC392352, DKK1, RPLP0, GLMP, ATP2C2, SCGB2B2, CCDC187, LRRN4CL, LMOD2, TYMP,
PNMA6A, SLC6A5, MSTO1, AK1, SCAND1, SLC33A2, KRTAP12-3, LGI2, LY6G6C, GPR150, RPF2, TMEM120A, FUT7, IGSF23, TOMM5, TYW3, SLAMF9, ELOF1, TRPC2, GLYATL1P4, KCNIP4, ZNF689, OR4F3, ISG20, LAIR1,
ACYP1, SLC25A2, PTRHD1, PCDHB2, KCNH6, RAD51, TOMM40, NUBP2, NXPH1, TRIM10, KRABD3, RHOF, MYL3, TNFSF10, IFT22, CALR, GMPR2, RAP1GDS1, SLC38A5, TRAPPC2B, ADCYAP1, HYAL1, CENPE, OR4C15, VPS11,
CDKN2A-AS1, CABP2, NUDT8, ACSM2B, RNF113A, ZFHX4-AS1, NECAB1, SPMIP5, LOC393078, NDUFB10, SLC25A35, FUCA1, CDHR5, OR13A1, CIMAP1C, APEH, KIRREL3-AS3, OR2B2, PSORS1C2, TLR7, VARS1, LOC388955, TRUB2, ALOX5AP, CCT6B,
AURKAIP1, SLFN12, NRSN2, SDHAF2, OR4D2, BICC1, SAP18, CENPS, NKX1-2, NPBWR1, PEX11B, OR8H3, ISCU, SCUBE1, SLC25A19, FCGR1A, FUT5, PKD1L2, SEC23A, ALKBH2, SCRT2, WT1-AS, TKT, CENPVL1, OPA3,
S100A11, C11ORF48, RARS1, PRKRA, NABP2, COX17, GSTK1, GPATCH4, POLR3B, SOX7, OR6M1, SERGEF, COQ7, ANAPC1, TSPY1, LINGO4, RPSA, GALNT13, CFAP206, FZR1, MTLN, LOC613038, KIFAP3, ZNF648, LRRC39,
C22orf39, DNASE1L3, LPAR5, JDP2, SYDE2, GGT1, EPHA10, GABARAPL2, CTU2, REP15, FANCF, OR6T1, GSTA5, RPL27, CETP, KCNG4, SYP, PDGFRL, OR52E8, HDDC3, DDB1, RFPL1, ATOX1, SUSD3, DMWD,
KLHDC7A, ASPDH, OAS1, TFR2, TUBB7P, SNX21, SELENOF, SIM1, HLA-DPB1, ASMT, DDX21, RHCE, HLA-DPA1, KRTAP2-3, C9orf163, PRKCQ-AS1, ACKR4, HLA-J, SLC18A1, EEF1B2, SLC43A1, CRABP2, PXDN, LTA, CKLF,
LHX8, KRTCAP2, PRADC1, NME7, CDR2, PHF12, SCIMP, EIF3I, EID2, UTS2R, SMR3A, OR6K2, CC2D2A, LOC646999, LOC440292, HLA-DRB1, CD37, PKN1, LINC00602, EEF2KMT, POLD4, OR7E91P, ARHGDIG, ABCB1, COMTD1,
MRPS23, MFSD2B, HAR1A, PTGES2-DT, UCA1, FAIM2, ORC4, FCGR3A, TMC5, CD226, ZFHX4, MPV17, HMGB2, SLC6A20, ANKEF1, TAC1, ATP13A5, YPEL4, LOC646513, PIERCE1, EPRS1, LILRA3, CEACAM1, KATNB1, SPEM1,
MUC12, COPRS, MRPL21, COX7A1, HNF1A, ATG3, SLAMF7, HARBI1, LINC02897, RPP25, HACD1, INSL4, TRAPPC14, SIGLEC17P, RPS28, FERD3L, ZNF775, LRRC61, RGS10, INA, TJP3, SEZ6L2, RINL, MAGEA6, ANKRD40CL,
TAFA4, RTCA, RRN3P2, CBLC, PHGR1, HPGD, SERPINB2, GGT5, TMEM132C, HLA-F, AFG1L, BRI3, PNPLA6, FNDC5, RBM22, LRP3, MYADM, GNRH2, DPAGT1, TBCA, ORMDL1, OR2T34, LSR, SIRAL2, HACD4,
CHRM5, B3GAT3, CDC42, ABCD1, TMED10P1, IFIT1, POP4, NOSIP, ADARB2, KIFC3, OR10G8, TMEM82, MANF, FASTKD4, GALNT8, POLQ, SLC5A10, SBK2, HS6ST3, TM9SF1, NR1H3, REXO2, ADORA3, GATA6, ZNF324,
NFKBIZ, TRAPPC5, HEXIM1, CATSPER4, ZNF875, QPCTL, TMEM143, CDH8, CFAP36, CDIP1, CD14, AP3B1, FAM114A2, IL31, AP2A1, SHPK, ATP6V0A4, HCG9, SLC11A1, SOFU1, GRSF1, GET4, LINC00475, UPRT, PFN1,
RAB9BP1, LOC340085, NEDD8, ARHGAP27P1, TIMM50, TMEM14EP, TRIM16, SLC25A47, TMEM260, VDAC1, MRPL9, HLA-G, EBPL, EPB42, COXFA4, RASGRP2, STN1, CCL24, CYSLTR1, FBXO48, TMEM253, SIRPD, SLC24A3, ERGIC3, SMARCAL1,
SVOPL, AKT1S1, IFITM4P, KIF23, SPRR2E, THEM6, LOC100128775, ARF6, ACTN2, CLRN2, ACAD9, NLRP1, ILK, NSMCE3, CALB2, DIS3L, SPIRE2, RNF14, FER1L4, HLA-DRB3, DDOST, PRR23A, HCST, ALG5, DKK4,
DEF8, VWF, SDF2, OSGIN1, IMMT, LOC100287015, CD3D, PPT1, SUPV3L1, MRPL11, CMC2
